Gene list: RESPONSE TO CITALOPRAM TREATMENT
Species: Homo sapiens
Database: Enrichr library GWAS Catalog 2025
Set type: genes mapped to variants associated with a trait
Resource: https://www.ebi.ac.uk/gwas

Genes (9):
- EGFLAM (EGF like, fibronectin type III and laminin G domains)
- BMP7 (bone morphogenetic protein 7)
- PSMC1 (proteasome 26S subunit, ATPase 1)
- UBE3C (ubiquitin protein ligase E3C)
- FHIT (fragile histidine triad diadenosine triphosphatase)
- LAMA1 (laminin subunit alpha 1)
- COL26A1 (collagen type XXVI alpha 1 chain)
- NOL4 (nucleolar protein 4)
- RORA (RAR related orphan receptor A)
